leukotriene metabolic process
Homo sapiens, Gene Ontology annotations

The chemical reactions and pathways involving leukotriene, a pharmacologically active substance derived from a polyunsaturated fatty acid, such as arachidonic acid.

Identifier: GO:0006691
Synonyms: leukotriene metabolism
Parent terms: is a icosanoid metabolic process
Child terms with annotated genes: leukotriene biosynthetic process (21); leukotriene catabolic process (7); leukotriene B4 metabolic process (5); leukotriene A4 metabolic process (2)
Aspect: biological process
Evidence codes: IDA direct assay; IEA electronic annotation; ISS sequence or structural similarity; TAS traceable author statement

Genes annotated directly (11):
- ABCC1 (ATP binding cassette subfamily C member 1 (ABCC1 blood group)): involved in, TAS
- ABCC10 (ATP binding cassette subfamily C member 10): involved in, IDA PMID:23087055
- ALOX5 (arachidonate 5-lipoxygenase): involved in, TAS PMID:3422434; TAS
- CPA1 (carboxypeptidase A1): involved in, ISS
- CYP4A11 (cytochrome P450 family 4 subfamily A member 11): involved in, IDA PMID:9799565
- CYP4F2 (cytochrome P450 family 4 subfamily F member 2): involved in, TAS
- CYP4F3 (cytochrome P450 family 4 subfamily F member 3): involved in, TAS PMID:8486631; TAS
- DPEP2 (dipeptidase 2): involved in, ISS; IEA
- GGT1 (gamma-glutamyltransferase 1): involved in, IDA PMID:21447318
- LTC4S (leukotriene C4 synthase): acts upstream of or within, IDA PMID:8706658 | involved in, IDA PMID:9153254; IEA
- MAPKAPK2 (MAPK activated protein kinase 2): involved in, TAS

Genes annotated directly: involved in, IEA (5):
ALOX5AP, DPEP1, LTA4H, MGST2, MGST3

Further genes annotated to more specific terms (18):
GGT7 GGT3P GGTA1 CYP4F12 DPEP3 GGTLC3 GGT6 PLA2G5 GGT2P PRG3 GGTLC1 PLA2G1B CAMP GGT5 PTGR1 PLA2G4A GGTLC2 ALOX12
